Organism: Saccharomyces cerevisiae S288C
Source: Saccharomyces Genome Database phenotype annotations

Genes whose perturbation gives this phenotype (1):
- GAP1 (amino acid permease GAP1): unspecified, classical genetics PMID:5474888

Phenotype: small molecule transport: decreased (L-glutamine)
Parent terms: is a small molecule transport: decreased
